Organism: Rattus norvegicus
Source: Gene Ontology annotations
Aspect: biological process
Evidence codes: ISO sequence orthology

Genes annotated directly (1):
- Ddx11 (DEAD/H-box helicase 11): involved in, ISO

Further genes annotated to more specific terms (8):
- Ubtf (upstream binding transcription factor)
- Sirt2 (sirtuin 2)
- Bend3 (BEN domain containing 3)
- Baz2a (bromodomain adjacent to zinc finger domain, 2A)
- Smarca5 (SNF2 related chromatin remodeling ATPase 5)
- Sirt1 (sirtuin 1)
- Rrp8 (ribosomal RNA processing 8)
- Suv39h1 (SUV39H1 histone lysine methyltransferase)

GO term: nucleolar chromatin organization
Any process that results in the specification, formation or maintenance of the physical structure of nucleolar chromatin.
Identifier: GO:1990700
Synonyms: establishment or maintenance of nucleolar chromatin architecture; nucleolar chromatin organisation
Parent terms: is a chromatin organization; part of nucleolus organization
Child terms with annotated genes: rDNA heterochromatin formation (8)
